Organism: Bos taurus
Source: Gene Ontology annotations
Aspect: biological process
Evidence codes: IEA electronic annotation

Genes annotated directly (2):
- FGF10 (fibroblast growth factor 10): involved in, IEA
- PRICKLE1 (prickle planar cell polarity protein 1): involved in, IEA

GO term: tear secretion
The regulated release of the aqueous layer of the tear film from the lacrimal glands. Tears are the liquid product of a process of lacrimation to clean and lubricate the eyes. Tear fluid contains water, mucin, lipids, lysozyme, lactoferrin, lipocalin, lacritin, immunoglobulins, glucose, urea, sodium, and potassium.
Identifier: GO:0070075
Parent terms: is a body fluid secretion; is a secretion by tissue
